Organism: Homo sapiens
Source: Alliance of Genome Resources disease annotations
Evidence codes: IAGP association of genotype and phenotype

Associated genes (1):
- PC: implicated, IAGP PMID:9585612; IAGP

Disease: pyruvate carboxylase deficiency disease
A carbohydrate metabolic disorder that is characterized by deficiency of pyruvate carboxylase causing decreased utilization of carbohydrates and toxic accumulation of lactic acid, possibly has symptom periodic lactate elevations, gastrointestinal upset, neonatal onset of metabolic acidosis, failure to thrive, developmental delay, seizures, death, and has material basis in autosomal recessive inheritance of mutation in the PC gene, which encodes pyruvate carboxylase, a critical protein in the citric acid cycle and in gluconeogenesis.
Identifier: DOID:3651
Synonyms: ataxia with lactic acidosis 2; ataxia with lactic acidosis II; deficiency of pyruvic carboxylase; PC deficiency; PC-RELATED CONDITION; pyruvate carboxylase deficiency
Parent terms: is a carbohydrate metabolic disorder; is a mitochondrial metabolism disease; is a Pyruvate Metabolism, Inborn Errors; is a Metabolic Brain Diseases, Inborn
